Organism: Homo sapiens
Source: miEAA, miRBase Seed family mature

microRNAs (1):
- hsa-miR-137-5p

microRNA set: CGGGUAU
